Gene set: Chaperone DnaJ, C-terminal
Species: Homo sapiens
Database: Enrichr library InterPro Domains 2019
Set type: genes whose proteins contain a domain or belong to a family
Resource: https://www.ebi.ac.uk/interpro/

Genes (9):
DNAJA1, DNAJA2, DNAJA3, DNAJA4, DNAJB1, DNAJB11, DNAJB13, DNAJB4, DNAJB5
